Gene list: MP_ABNORMAL_OPTIC_CUP_MORPHOLOGY
Species: Mus musculus
Database: MSigDB 2026.2.Mm, Mammalian Phenotype Ontology
Description: any structural anomaly of double walled structure formed by expansion and invagination of the distal end of the optic vesicle that develops into the pigmented and neuronal layers of the retina, with the mouth of the optic cup developing into the pupil of the eye
Exact source: MP:0004269

Members (42):
- Cyp11a1 (cytochrome P450, family 11, subfamily a, polypeptide 1)
- Alx1 (ALX homeobox 1)
- Hmgxb3 (HMG box domain containing 3)
- Col4a2 (collagen, type IV, alpha 2)
- Mitf (melanogenesis associated transcription factor)
- Rax (retina and anterior neural fold homeobox)
- Cir1
- Pax6 (paired box 6)
- Brd1 (bromodomain containing 1)
- Chtop (chromatin target of PRMT1)
- Arid1a (AT-rich interaction domain 1A)
- Atp11a (ATPase, class VI, type 11A)
- Rab23 (RAB23, member RAS oncogene family)
- Traf6 (TNF receptor-associated factor 6)
- Ssr2 (signal sequence receptor, beta)
- Vsx2 (visual system homeobox 2)
- Cert1 (ceramide transporter 1)
- Smg9 (SMG9 nonsense mediated mRNA decay factor)
- Phc1 (polyhomeotic 1)
- Trim45 (tripartite motif-containing 45)
- Setd5 (SET domain containing 5)
- Brd2 (bromodomain containing 2)
- Gas2l2 (growth arrest-specific 2 like 2)
- Nsun2 (NOL1/NOP2/Sun domain family member 2)
- Sh3pxd2a (SH3 and PX domains 2A)
- Polb (polymerase (DNA directed), beta)
- Actn4 (actinin alpha 4)
- B9d2 (B9 protein domain 2)
- Morc2a (microrchidia 2A)
- Prrc2b (proline-rich coiled-coil 2B)
- Gli3 (GLI-Kruppel family member GLI3)
- Rpgrip1l (Rpgrip1-like)
- Dhx35 (DEAH-box helicase 35)
- Hesx1 (homeobox gene expressed in ES cells)
- Rpl24 (ribosomal protein L24)
- Fzd5 (frizzled class receptor 5)
- Psph (phosphoserine phosphatase)
- Ehbp1l1 (EH domain binding protein 1-like 1)
- H13 (histocompatibility 13)
- Shh (sonic hedgehog signaling molecule)
- Crim1 (cysteine rich transmembrane BMP regulator 1)
- Mybphl (myosin binding protein H-like)
